Organism: Canis lupus familiaris
Source: Gene Ontology annotations
Aspect: molecular function
Evidence codes: IEA electronic annotation

Genes annotated directly: enables, IEA (4):
KCNA4 KCNJ11 KCNJ8 SCN1A

GO term: voltage-gated monoatomic ion channel activity involved in regulation of presynaptic membrane potential
Voltage-gated ion channel activity, occurring in the presynaptic membrane, involved in regulation of presynaptic membrane potential. This is a key step in synaptic transmission, following the arrival of an action potential at the synapse.
Identifier: GO:0099508
Synonyms: voltage gated ion channel activity involved in regulation of presynaptic membrane potential; voltage-dependent ion channel activity involved in regulation of pre-synaptic membrane potential; voltage-dependent ion channel activity involved in regulation of presynaptic membrane potential; voltage-gated ion channel activity involved in regulation of pre-synaptic membrane potential
Parent terms: is a voltage-gated monoatomic ion channel activity
